Organism: Homo sapiens
Source: Enrichr library GeDiPNet 2023
Set type: genes associated with a disease
Resource: http://gedipnet.bicnirrh.res.in/

Genes (10):
ARVCF COMT GP1BB HIRA JMJD1C PLD1 RREB1 SEC24C TBX1 UFD1

Set: Tricuspid Atresia
